Gene set: PC3
Species: Homo sapiens
Database: Harmonizome dataset CCLE Cell Line Gene CNV Profiles
Set type: cell line
Association: gene-cell line associations by copy number variation of gene across cell lines
Measurement: copy number variation by microarray

High copy number (1313):
PPP3CB, NRP1, PLA2G12B, AGAP5, ZSWIM8-AS1, MRPS16, CAMK2G, AP3M1, PLAU, DNAJC9-AS1, FZD8, ECD, ANXA7, MYOZ1, POFUT4, OIT3, VCL, SEC24C, NUDT13, MCU, CHCHD1, USP54, C10orf55, MSS51, P4HA1,
SYNPO2L, NDST2, GLUD1P3, MIR4683, CFAP70, DNAJC9, ZSWIM8, ZNF25, BMS1P4, GJD4, FAM149B1, VAMP4, CTNNA3, MBL2, ADRB2, HTR4, TNFSF4, TNFSF18, PRDX6, LOC100506023, FASLG, SUCO, CENPL, SLC9C2, DARS2,
LOC730159, ANKRD45, KLHL20, CREM, CUL2, ASAH2, GRPEL2, PCYOX1L, IGFN1, TMEM9, TNNT2, CSRP1, PHLDA3, LAD1, TNNI1, AFAP1L1, DKK1, PRKG1-AS1, SH3TC2, ZMIZ1, ZMIZ1-AS1, ZCCHC24, PPIF, ABLIM3, KCNMA1,
NUMB, CHAT, C10orf71, SLC18A3, DRGX, PGBD3, ERCC6, OGDHL, C10orf53, PRKG1, LOC642361, ANXA11, LOC100288974, LINC00857, SFTPD, TMEM254-AS1, MBL1P, TMEM254, PLAC9, RPS24, LINC00856, MTRNR2L7, ZNF33BP1, PARD3, ZNF248,
LRMDA, LINC00838, A1CF, ASAH2B, RAD51B, ZNF84, CCNQP1, LINC00862, NR5A2, KIF21B, ASCL5, CACNA1S, NIPAL4, LSM11, THG1L, SOX30, GARIN3, MED7, ITK, CYFIP2, FNDC9, DCAF4, ZFYVE1, RBM25, PAPLN,
DPF3, RAN, STX2, ADGRD1, SAMD8, COMTD1, VDAC2, COL13A1, ZNF503-AS1, PPA1, SAR1A, TYSND1, AIFM2, MACROH2A2, ZNF503-AS2, ZNF503, SH3BP4, MIR605, POLR3A, CSTF2T, RUVBL1, ADK, KAT6B, DUSP29, DUSP13B,
DLG5, DLG5-AS1, CELA3B, AGAP6, SLCO4C1, SLCO6A1, SNORD138, COX7C, CCNH, MIR4280, RASA1, LRRTM3, HERC4, SIRT1, PBLD, HNRNPH3, ATOH7, RUFY2, DNA2, SLC25A16, PKP1, INAVA, GPR25, CAMSAP2, WASHC2A,
RPL13AP5, NBPF22P, CDK1, DNAJC12, EIF5AL1, ARHGAP22, ANKRD30A, CLINT1, C5orf52, ADAM19, PSEN1, MIR214, DNM3OS, MIR3120, MIR199A2, ANXA2P3, MYPN, ZNF365, MIR1296, REEP3, JMJD1C-AS1, ADO, EGR2, JMJD1C, NRBF2,
SGMS1, PAM, RGS6, PROP1, LOC728554, LOC401134, VSTM4, LRRC18, MIR4294, TMEM273, FAM170B-AS1, FAM170B, PIGC, C1orf105, LOC100133091, ITGB1, VPS26A, METTL13, MTRNR2L5, RHOBTB1, RALYL, CABCOCO1, ARID5B, RTKN2, TMEM26,
N4BP3, MYOC, PRRC2C, WDFY4, ZNF350, SRGN, NTM, RTN4IP1, FAM153CP, SUPV3L1, HK1, TACR2, ZWINT, SGPL1, PCBD1, PRF1, EPC1, ZNF615, HKDC1, ANK3, SCN7A, GOLGA8S, TTC21B-AS1, LOC100506124, TTC21B,
SCN1A, TBATA, DNM3, NODAL, LRRC20, EIF4EBP2, NEUROG3, PALD1, PTHLH, LOC284661, SMIM1, GFOD3P, CCDC27, FAM241B, LINC01134, LRRC47, DFFB, C1orf174, CEP104, AJAP1, TSPAN15, CSRNP3, TCOF1, SLC10A1, GALNT3,
NPFFR1, MIR4417, CCDC177, MRPL45P2, PSMC6, STYX, ERO1A, GNPNAT1, FERMT2, MIR4689, WRAP73, TPRG1L, TP73, LINC01346, CAMK4, SMOC1, SLC8A3, SYNJ2BP-COX16, ADAM21P1, COX16, SYNJ2BP, MAP3K9, ADAM21, ADAM20, MED6,
ADAM20P1, TTC9, CDX1, LOC100289511, SRSF5, SLC6A7, PTGER2, ARSI, CAMK2A, IL17B, GALNT16, DCAF5, ERH, SLC39A9, ACOT7, GPR153, HES3, RPL22, RNF207, ICMT, CHD5, DDHD1, MYL4, SUSD6, MIR551A,
BRINP3, PTGDR, PDGFRB, BPNT1, SLC30A10, EPRS1, CSF1R, RNU5F-1, GPR137C, TXNDC16, CCNY, NID2, HMGXB3, TIGD6, SLC26A2, PCNX1, RIOX1, LOC145474, SNORD56B, SCN9A, ACTN1, PPARGC1B, EXD2, ZFP36L1, HES2,
ESPN, MIR4252, SCN2A, FRMD6-AS1, ARHGEF37, AVPR1B, RUMY1, PLEKHD1, GARIN2, CCDC196, KCNAB2, EFCAB13, ABHD12B, TMX1, PYGL, LINC00640, NOL9, PLEKHG5, CDC27, TAS1R1, TNFRSF25, THAP3, PHF13, ZBTB48, KLHL21,
DNAJC11, DMAC2L, CDKL1, ATL1, MAP4K5, SAV1, CARMN, MIR143, MIR145, CSNK1A1, NIN, LYPLAL1, RTRAF, SIPA1L1, LYPLAL1-AS1, TGFB2-AS1, TGFB2, MIR4251, PRDM16-DT, ACTRT2, ACBD3, MIXL1, AP5M1, PGBD5, MIR4706,
LOC100506321, CHURC1, GPX2, RAB15, SPTB, PLEKHG3, DGLUCY, SNORA11B, RRP15, EIF2S1, ATP6V1D, PLEK2, TMEM229B, AKAP5, ZBTB25, ZBTB1, TEX21P, HSPA2, MTHFD1, PPP1R36, MIR4708, FUT8-AS1, OR2L1P, OR2L5, OR2AK2,
FRMD6, FRMD6-AS2, STUM, PARP1, ITGB3, OR2T5, L2HGDH, KCTD3, VTI1B, RDH11, RDH12, ARHGEF16, MEGF6, KCNH5, DISP1, MIR3123, GPHN, RPS6KA5, TRIM9, FUT8, JMJD4, ZNF847P, LOC100130093, WNT9A, MIR5008,
SNAP47, GJC2, PRSS38, IBA57, GUK1, ZNF678, C1orf35, MIR3620, MRPL55, WNT3A, ARF1, KTN1, KTN1-AS1, DLGAP5, LGALS3, LINC00520, RPL13AP3, TBPL2, ATG14, LINC00210, ZNF496, VN1R5, OR2C3, GCSAML-AS1, OR2W5,
NLRP3, OR2G3, GPATCH2, OR2B11, GCSAML, OR2G2, OR2L3, OR2L2, OR2T4, LIN9, OR2M1P, FBXO34, EXOC5, OR2T33, OR2M7, OR14C36, OR2T12, OR2M2, OR2M4, OR2M3, OR2M5, LINC00642, MIR3916, WDR89, PDE6A,
LINC01553, CCDC198, NAA30, CAPN9, CCDC6, AGT, ZNF281, FNTB, MAX, CHURC1-FNTB, PIGH, PALS1, PLEKHH1, POLE2, KIAA0586, RPS29, LRR1, DACT1, ARF6, VCPKMT, LINC01599, LINC01588, TIMM9, TOMM20L, OR13G1,
OR14A16, SOS2, OR11L1, OR2W3, OR1C1, ESR2, TRIM58, OR6F1, KPNB1, FH, COG2, L3HYPDH, GPR135, JKAMP, NPEPPS, MRLN, SLC16A9, ACOT4, PSMA3, ARID4A, PSMA3-AS1, RPL36AL, MGAT2, DNAAF2, GPHB5,
DAAM1, ZFYVE26, GALNT2, ARG2, PSEN2, RHOJ, OR2T6, INTS7, MAPK1IP1L, DDX59, SGPP1, KIF14, SYNE2, CR2, ZNF124, PPP2R5E, PELI2, SIX6, SIX1, C14orf39, ITIH1, TMEM260, GLT8D1, SNORD19, SNORD69,
NEK4, GNL3, SNORD19B, SPCS1, OTX2, OTX2-AS1, SMCO2, C1orf198, DHRS7, PCNX4, PPM1A, GRM2, TEX264, IQCF6, IQCF4P, IQCF3, CNIH1, GMFB, CGRRF1, CDKN3, BATF3, NENF, SNORA16B, LINC00696, DUSP7,
GARIN4, HHIPL2, TAF1A, PRDM16, PACC1, MIR3122, OR2L8, OR2T8, IQCF5, IQCF1, IQCF2, OR2T27, KLHDC1, DYRK3, MAPKAPK2, MIR4308, IL10, SAMD4A, IL20, IL19, GCH1, KLHDC2, NEMF, TRMT5, CD55,
OR2G6, ACTR10, IL24, NPHP4, CR1L, CCDC175, CR1, WDHD1, SOCS4, ITPKB, COQ8A, SERTAD4BP, OR2T1, CDC42BPA, SIX4, LOC440704, LOC100129534, DCAF1, RBM15B, MANF, MIR4787, CHML, OPN3, UGT2B17, ATF3,
RPRD1A, CDC50B, MNAT1, MIR5580, RASSF5, OR2T3, DTL, BROX, FAM177B, MIA3, AIDA, MIR135A1, GLYCTK, CALM1, ACTR8, SELENOK, MCC, C3orf18, HEMK1, STIMATE-MUSTN1, STIMATE, MUSTN1, CISH, MAPKAPK3, CHDH,
RTN1, ITIH3, ITIH4, GPR62, RRP9, PCBP4, ACY1, ABHD14A, PARP3, ABHD14B, RPL29, BAP1, ABHD14A-ACY1, BMP4, RAD54L2, POC1A, ZMYND10, NPRL2, CYB561D2, TMEM115, PPP2R5A, WDR64, SLC38A6, OR14I1, PFKFB2,
YOD1, C4BPA, C4BPB, FCAMR, FCMR, PIGR, C1orf116, CD46, FAM133CP, GABRD, KMO, SYT16, FAAP20, SKI, RPS6KC1, LOC643923, RFT1, MIR3924, NAA80, HYAL3, IFRD2, TMEM52, CALML6, LINC00538, PROX1,
HYAL1, TUSC2, HYAL2, OR2L13, TTC7B, MIRLET7G, WDR82, HIF1A-AS2, SNAPC1, KIAA1143, KIF15, ZNF501, ZNF502, ZNF692, ZNF672, CFAP74, MIR3124, SH3BP5L, PGBD2, NICN1, SPATA12, UBE2D1, TFAM, CISD1, IPMK,
AMT, TCTA, PRKCD, USH2A, APEH, MST1, ALAS1, TWF2, TLR9, USP19, QARS, DALRD3, WDR6, MIR425, NDUFAF3, MIR191, IMPDH2, IL17RB, DNAH1, DAG1, ACOT2, P4HTM, PTH1R, PHF7, NISCH,
SEMA3G, TNNC1, QRICH1, MST1R, MON1A, MYL3, CACNA2D3-AS1, RBM5-AS1, LRTM1, CACNA2D2, NRADDP, CCDC12, SLC35F4, PBRM1, CDHR4, ARMH4, RNF123, AMIGO3, GMPPB, INKA1, MIR5193, IP6K1, PLCH2, PANK4, RBM6,
HES5, ELMOD1, SIK1, PRXL2B, LOC115110, TNFRSF14, MMEL1, EIF2D, WNT5A, SCAP, PDE12, NADK, TASOR, SLN, ALKBH8, GNRHR, UBA6-DT, STAP1, MIR564, TMEM42, PRKCZ, ZDHHC3, CCDC66, TGM4, CENPC,
C3orf62, MIR4271, IKBKE, RASSF1, PPM1M, GNAI2, TMPRSS11D, LSMEM2, SEMA3B, HESX1, USP4, ASB14, ARHGEF3-AS1, HIF1A, LYPD8, DENND6A, ARF4, IL17RD, CACNA1D, CCDC71, LAMB2, LAMB2P1, KLHDC8B, CIMIP7, LARS2-AS1,
RER1, PEX10, BSN-DT, BSN, ADAMTS14, LIMD1, LIMD1-AS1, LARS2, UBA7, ESRG, ARIH2, CAMKV, TRAIP, STAB1, RGS7, ELP6, NBEAL2, RHOA, TTC34, ARIH2OS, SETD2, PHYHIPL, TOPAZ1, SLC6A20, CCR9,
SRGAP2, RAB39A, PRKCH, EXOSC7, CDCP1, CLEC3B, UBA6, KCNK2, PTPN23, TMEM158, FAM13C, TMPRSS11A, FTLP10, TMPRSS11B, TMPRSS11BNL, TMPRSS11GP, APPL1, ZNF35, ZNF660, ZNF197, NT5DC2, UQCC5, LINC03033, OVCH1, SACM1L,
TKT, RBM5, IHO1, GPX1, CSPG5, KIF9, MIR138-1, ZNRF4, PTPRS, ERC2-IT1, MIR1226, LZTFL1, LRRN2, KLHL18, SLCO5A1, LINC01347, LINC00628, DNAH12, ABHD5, BICC1, ARHGEF3, SLC38A3, GNAT1, SEMA3F, PRKAR2A,
GNG2, ESRRG, EPHA5-AS1, SLC25A20, TCAIM, ZNF445, MIR711, COL7A1, DOCK3, MIR1295A, MIR1295B, FMO3, FMO6P, UCN2, SULT1E1, CSN2, CSN1S1, DHX30, HTN1, HTN3, STATH, CSN1S2AP, TMEM81, ZKSCAN7, CCDC7,
SNRK, CNTN2, RUFY3, NFASC, MDM4, PIK3C2B, PPP1R15B, NCKIPSD, SLMAP, PATJ, SMR3B, KIF9-AS1, GNB1, TMEM89, SLC26A6, ERGIC2, FAR2, FBXW12, EPHA5, MIR4677, UQCRC1, DCP1A, TOP1P1, PRSS42P, FMO2,
SULF1, MROH9, FLNB, SULT1B1, UGT2A1, UGT2A2, UGT2B4, FMO1, CSN1S2BP, PRR27, FDCSP, ODAM, CSN3, RBBP5, PLD5, MSC, OPRPN, RNF180, SNRK-AS1, FMO4, MIR4793, CELSR3, CABS1, IP6K2, AMTN,
TRPA1, ANO10, CAMP, MIR4443, UTP3, JCHAIN, ENAM, SMARCC1, SPATA17, TREX1, GRSF1, LINC02906, ABHD6, DCK, FSBP, SPINK8, NME6, DNASE1L3, RAD54B, TMEM67, MUC7, CACNA2D3, CCDC51, PLXNB1, TMA7,
ATRIP, GC, CDC25A, SEC22C, POMGNT2, VIPR1, SS18L2, GASK1A, KCTD6, ACOX2, CXCL2, SMR3A, PFKFB4, MAP4, AMBN, PDHB, LOC100132891, ZNF589, CIBAR1, RPP14, PRDM14, RBM12B-AS1, RBM12B, GEM, CDH17,
OR2T2, TICAM1, LOC100288748, TRIQK, XCR1, EPGN, CCR1, LOC392232, MIR4747, PDP1, MIR378D2, MOB1B, HERC2P2, SLC35F2, MIR3938, UHRF1, LYZL4, DPP9-AS1, SYT14P1, LOC550113, SDCCAG8, DPP9, FAM107A, SHISA5, UGT2A3,
PXK, MIR7-3, MIR7-3HG, FEM1A, CIBAR1-DT, ZC2HC1A, IL7, PKIA, TECRL, PEX2, ARRDC5, PLIN3, UBE2W, LY96, TMEM70, ELOC, COX18, HEY1, FLJ46284, HIGD1A, RTP3, CYP8B1, ACKR2, ZNF662, KRABD1,
CCR2, CCR5, NKTR, CCR3, ZFHX4-AS1, ZFHX4, KDM4B, PLEKHF2, TERF1, SBSPON, JPH1, INTS8, GDAP1, FAM3D, PI15, NPFFR2, CRISPLD1, SNX16, CCK, LOC100500773, GDF6, MIR5681A, MIR5681B, FLJ39080, MIR2052,
PF4V1, CXCL1, CHMP4C, SLC10A5, ZFAND1, IMPA1, CPNE3, PSKH2, RPL7, RDH10, STAU2-AS1, PCDH15, XKR9, LINC01142, GORAB, CCRL2, LTF, ZBTB47, KLHL40, CCDC13-AS1, CCDC13, HHATL, TINCR, TSPYL5, LOC286190,
TRAM1, LACTB2, NCOA2, MIR548AO, ATAD3A, TMEM240, FNDC10, MIB2, SAFB2, STMN2, ESRP1, HES4, ANKRD17, PERM1, ISG15, ALS2CL, TMIE, CRIPTO, LRRC2, PRSS50, FBXL17, LOC100132146, NDUFAF6, MIR3150B, MIR3150A,
TP53INP1, RBIS, CCNE2, SH2D3A, CXCL3, GPR108, TRIP10, LINC01298, PPBPP2, AURKAIP1, PF4, CXCL5, PPBP, E2F5, FABP5, CXCL6, PLEKHA6, CXCL8, LOC100130301, CA13, CA3, CA2, MXRA8, STAU2, SAFB,
TNFSF9, TUBB4A, POLR3G, LYSMD3, MBLAC2, UGT2B7, LOC148413, MRPL20, CCNL2, VWA1, ANKRD65, TMEM278, ATAD3C, ATAD3B, CD70, TNFSF14, C3, GTF2F1, ACER1, CNGB3, ALKBH7, CLPP, PSPN, SSU72, PMP2,
CXADRP2, SLC25A41, MIR3940, KHSRP, DPY19L4, MRPS28, LOC728040, AFM, ZNF623, CFAP20DC, LOC646214, WWP1, RMDN1, AFP, ALB, NRTN, ATP6V0D2, MTDH, MICOS13, CPTP, TAS1R3, RPL36, HSD11B1L, DVL1, INTS11,
PUSL1, CETN3, ACAP3, FABP12, FABP4, FABP9, HDGFL2, EIF1B, TRAK1, CA1, NRBP2, PUF60, MIR937, SCRIB, OTUD6B, MIR4661, SLC25A23, ERC2, GOLGA8EP, PAG1, AKT3, MIR5708, TPD52, PLIN4, CTHRC1,
FZD6, LOC100128568, FLT4, RPL30, SNORA72, CFAP418, RUNX1T1, PRR22, DUS3L, RNF223, RIDA, MMRN1, GIN1, SLC25A32, PPIP5K2, NDUFA11, VMAC, CAPS, RANBP3, TMPRSS11F, MIR3151, BAALC-AS1, BAALC-AS2, SLC7A13, ADAMTS3,
LAPTM4B, RASSF6, LONP1, SCNN1D, HNF4G, MTHFD2L, MIR4664, SACK1H, ACSBG2, IQANK1, MMP16, ENTPD3, ENTPD3-AS1

Low copy number (583):
PIWIL1, STAT5B, HSPB9, STAT5A, GHDC, RAB5C, DAZAP2, DYDC1, LINC01002, DYDC2, KAT2A, POU6F1, CIC, SH2D4B, TFCP2, PRR19, CDH18, ATP6V0A1, CAVIN1, TSPAN14, PAFAH1B3, KCNH4, SFTPA2, PRXL2A, HCRT,
STAT3, MAT1A, MIER2, MIR5010, TMEM145, DHX58, BEND3P3, ZNF268, SMAGP, FAM138A, AXDND1, SFTPA1, PPDPFL, OSR2, KCNS2, SOAT1, FAM167A, SNX29P2, VAV2, LRRTM2, PLPP2, LIPF, ALKAL1, SOX17, RB1CC1,
NIPAL2, STK31, LIPJ, DMRTA2, LIPK, NPBWR1, PCMTD1, RP1, TCEA1, MRPL15, LYPLA1, ATP6V1H, SBF1P1, CENPK, PPWD1, LOC100303749, NLN, TRAPPC13, TRIM23, SGTB, ERBIN, MARCHF8, MOS, RPS20, SNORD54,
ELAVL4, RNLS, SIL1, CTNNA1, MARCHF1, SREK1, TMEM68, TGS1, RGS20, MIR548D1, MIR548AA1, ANO7, CHCHD7, SDR16C5, LINC00968, PLAG1, ZFP14, BCRP2, FAM110C, BAZ2B, CALB2, LINC01088, ADAMTS6, MTERF4, PPP1R7,
LINC00588, LOC286177, UBXN2B, CYP7A1, PENK, BPNT2, SDCBP, NSMAF, STK3, ELOVL7, OPRK1, ERCC8, TOX, SEC24D, LOC100507651, STRIP2, PKD1L2, POM121L8P, MAST4, CA8, LOC100130298, XKR4, ST18, CIT, LOC100294145,
RAB2A, FAM86B2, LYN, USP17L3, TBC1D3B, USP17L8, SCYL3, C8orf48, CHD7, SLC25A38, FAM86B1, FIRRM, MIR3926-1, MIR3926-2, LONRF1, PASK, CNOT7, FGF20, ZDHHC2, MORN1, VPS13B, MIR4735, MIR383, MIR548I3, MIR4660,
PPP1R3B, ERI1, NTMT2, MIR3119-1, MIR3119-2, VPS37A, SLC35G5, TDH, SNED1, OCLM, ODR4, PRG4, TPR, RGS18, PTGS2, PXDNL, SOX14, CLDN18, FANCL, MIR597, MIR124-1HG, MIR124-1, DBR1, A4GNT, DEFB134,
CLDN23, SNORD80, SNORD81, ZBTB37, GAS5-AS1, SNORD75, SNORD78, SNORD44, SNORD47, SNORD76, SNORD79, GAS5, SNORD77, SNORD74, CFH, CFHR2, IVNS1ABP, GS1-279B7.1, EDEM3, RNF2, TRMT1L, ST8SIA1, PDC, PRRX1, MIR598,
MIR1322, RNF7, GRK7, RASA2, GPR37L1, PTPN7, ARL8A, FAM110B, KDM5B, STX6, MIR3121, PRR23B, TRIM42, FOXL2, FOXL2NB, PRR23A, FLJ23867, IER5, MRAS, ESYT3, LINC01699, PISRT1, BPESC1, TSEN15, RC3H1,
KCNT2, LGR6, PTPRVP, UBE2T, ZBTB41, ASPM, FAM167A-AS1, C1orf53, LHX9, MIR181B1, MIR181A1, FAM86HP, ATP1B3, SOX7, PXYLP1, PLA2G4A, XRN1, ATR, VRK2, TOR1AIP2, LHX4-AS1, ACBD6, SHCBP1L, CEP350, NME9,
ARMC8, PIK3CB, PRR23C, MRPS22, COPB2, RGS8, CEP70, RBP1, RBP2, COLGALT2, ARPC5, NCF2, APOBEC4, SMG7-AS1, SMG7, C1orf21, LINC00208, FFAR3, RGS21, RPS10P7, MIR5191, SERPINC1, F13B, TOR3A, FAM86B3P,
PTPRC, ATP6V1G3, RASAL2-AS1, C8orf74, MTMR9, PAQR9, LOC100507389, SPSB4, SLC25A36, TRPC1, LOC100289361, PRAG1, GK5, CHST2, DEFA5, MR1, DIPK2A, ZNF648, RNASEL, DHX9, QSOX1, SLC9A9-AS1, FAIM, NMNAT3, LOC284648,
RGL1, RGS13, DEFB135, PPP1R12B, RGS1, MFHAS1, OR4F21, SHISA4, MSR1, TRMT9B, FAM20B, NEIL2, RGS16, TNKS, RNPEP, EYA1, SEC16B, HMCN1, ELF3, FAM66E, PLS1, IL20RB, MIR4659B, MIR4659A, DEFA3,
TEDDM1, GLUL, LINC00272, RGSL1, LAMC1, TOR1AIP1, LOC157273, NPHS2, MRPS14, LOC100287015, TIMM17A, RGS2, IPO9, MIR1231, BLOC1S5-TXNDC5, GPR52, CRB1, ANGPTL1, CFHR5, DEFB136, KIAA0040, TNN, SCARNA3, C3orf36, CLVS1,
LOC730102, LOC100506990, SRPRB, GS1-24F4.2, C1orf220, TEX35, MIR4424, U2SURP, KIFAP3, AGPAT5, MIR488, SEC61A1, DEFA4, MSL2, PIK3R1, TPRA1, MCM2, GLRX2, RALGPS2, NEK7, ACKR4, NPHP3, UBA5, NPL, PRSS55,
RYK, MIR1278, CDV3, BFSP2, TF, GATA4, DEFB1, AMOTL2, MIR4788, ANAPC13, KY, CEP63, SLC35G2, NCK1, LAMC2, KIAA1614, ABTB1, CACYBP, FAM90A2P, PPP2R3A, LMOD1, RO60, PODXL2, KBTBD12, PINX1,
NAV1, DENND1B, LOC642846, DNAJC13, CTSB, FAM163A, LHX4, CACNA1E, PLOD2, EPSTI1, NUP210P1, TXNRD3, UCHL5, ASTE1, DEFA6, ACP3, SLCO2A1, CYP2E1, PCOLCE2, TFDP2, XKR5, BRINP2, LOC653712, RAB7A, ACAD9,
DHX38, KLF15, C3orf22, CHST13, RASAL2, RPN1, LINC01565, PIK3R4, LXN, GFM1, COL6A4P2, MIR181A1HG, MIR5704, NPHP3-AS1, TOPBP1, ZBTB38, MLF1, NMNAT2, LOC90246, DNAJB8, DNAJB8-AS1, GATA2, SHOX2, PLXNA1, UROC1,
ZXDC, CFAP100, ALDH1L1-AS1, CFAP92, SNORA58, COL6A6, ABL2, BLK, UPK1A, ETV2, ZBTB32, UPK1A-AS1, COX6B1, TMEM147, LOC100506469, GAPDHS, ATP4A, RBM42, HAUS5, ARHGAP33, HSPB6, PRODH2, PROSER3, LIN37, PSENEN,
IGFLR1, U2AF1L4, DDT, PAPPA2, ASTN1, LINC00273, TRH, TDRD5, TMCC1-DT, SESTD1, SYT2, ALDH1L1-AS2, SLC41A3, CHCHD6, GP9, MFSD1, NUDT16, MRPL3, LOC339874, NUDT16L2P, ATP2C1, RARRES1, FFAR2, KBTBD11, DZIP1L,
MGLL, LRFN3, POLR2I, WDR62, TYROBP, HCST, NPHS1, KMT2B, CNBP, RAB43, ISY1, ISY1-RAB43, COPG1, HMCES, XKR6, H1-8, RHO, ALDH1L1, EFCC1, TBCB, COX7A1, ZNF565, ZNF146, SBSN, KRTDAP,
DMKN, LOC100128682, CLIP3, ALKBH6, THAP8, SDHAF1, APLP1, NFKBID, KIRREL2, FDFT1, PTEN, MBD4, SNORA7B, TDRP, LOC286083, H1-10-AS1, H1-10, TMCC1, IFT122, FAF1, COP1, CAPNS1, CLN8, MIR596, RBM34,
ACAD11, NPHP3-ACAD11, LINC01132, SYNE4, DEFA10P, MUC13, RP1L1, LOC729732, PLXND1, MTMR7, MIR4753, SWT1, IRF2BP2, MIR1537, ERO1B, DDTL, NID1, MIR548I1, SNX4, XPR1, RPL32P3, STAG1, NIBAN1, OSBPL11, EEFSEC,
ALG1L1P, FAM86JP, LINC01139, ANGPT2, MIR5092, HEG1, B3GALNT2, ROPN1B
